# 3'-5' exonuclease activity

Organism: Homo sapiens
Source: Harmonizome dataset GO Molecular Function Annotations 2025
Set type: molecular function
Association: gene-molecular function associations from curated gene annotations
Measurement: association by literature curation

Catalysis of the hydrolysis of ester linkages within nucleic acids by removing nucleotide residues from the 3' end. (Gene Ontology, GO_0008408)

Genes (48):
- APEX1 (apurinic/apyrimidinic endodeoxyribonuclease 1)
- APLF (aprataxin and PNKP like factor)
- CNOT6 (CCR4-NOT transcription complex subunit 6)
- CNOT6L (CCR4-NOT transcription complex subunit 6 like)
- CNOT7 (CCR4-NOT transcription complex subunit 7)
- CNOT8 (CCR4-NOT transcription complex subunit 8)
- DIS3 (DIS3 exosome endoribonuclease and 3'-5' exoribonuclease)
- DIS3L (DIS3 like exosome 3'-5' exoribonuclease)
- DIS3L2 (DIS3 like 3'-5' exoribonuclease 2)
- ERI1 (exoribonuclease 1)
- ERI2 (ERI1 exoribonuclease family member 2)
- EXD1 (exonuclease 3'-5' domain containing 1)
- EXD2 (exonuclease 3'-5' domain containing 2)
- EXOSC10 (exosome component 10)
- EXOSC2 (exosome component 2)
- EXOSC3 (exosome component 3)
- EXOSC4 (exosome component 4)
- EXOSC5 (exosome component 5)
- EXOSC7 (exosome component 7)
- EXOSC9 (exosome component 9)
- ISG20 (interferon stimulated exonuclease gene 20)
- MRE11 (MRE11 double strand break repair nuclease)
- MYG1 (MYG1 exonuclease)
- NLRP4 (NLR family pyrin domain containing 4)
- NME1 (NME/NM23 nucleoside diphosphate kinase 1)
- NME5 (NME/NM23 family member 5)
- NME7 (NME/NM23 family member 7)
- NME8 (NME/NM23 family member 8)
- NOCT (nocturnin)
- PARN (poly(A)-specific ribonuclease)
- PDE12 (phosphodiesterase 12)
- PNLDC1 (PARN like ribonuclease domain containing exonuclease 1)
- PNPT1 (polyribonucleotide nucleotidyltransferase 1)
- POLD1 (DNA polymerase delta 1, catalytic subunit)
- POLGARF (POLG alternative reading frame)
- POLRMT (RNA polymerase mitochondrial)
- RAD50 (RAD50 double strand break repair protein)
- RAD9A (RAD9 checkpoint clamp component A)
- REXO2 (RNA exonuclease 2)
- REXO4 (RNA exonuclease 4)
- TATDN1 (TatD DNase domain containing 1)
- TOE1 (target of EGR1, exonuclease)
- TREX1 (three prime repair exonuclease 1)
- TREX2 (three prime repair exonuclease 2)
- TRIR (telomerase RNA component interacting RNase)
- USB1 (U6 snRNA biogenesis phosphodiesterase 1)
- WRN (WRN RecQ like helicase)
- XRN2 (5'-3' exoribonuclease 2)

Link: http://amigo.geneontology.org/amigo/term/GO:0008408
